inositol bisdiphosphate tetrakisphosphate diphosphatase activity
Saccharomyces cerevisiae S288C, Gene Ontology annotations

Catalysis of the reaction: bisdiphospho-1D-myo-inositol tetrakisphosphate + H2O = diphospho-1D-myo-inositol pentakisphosphate + phosphate.

Identifier: GO:0052841
Parent terms: is a diphosphoinositol-polyphosphate diphosphatase activity
Child terms with annotated genes: inositol-1,5-bisdiphosphate-2,3,4,6-tetrakisphosphate 5-diphosphatase activity (1); inositol-3,5-bisdiphosphate-2,3,4,6-tetrakisphosphate 5-diphosphatase activity (1)
Aspect: molecular function
Evidence codes: IDA direct assay; IEA electronic annotation; IMP mutant phenotype

Genes annotated directly (1):
- VIP1 (inositol polyphosphate kinase VIP1): enables, IDA PMID:39966396; IMP PMID:39966396; IEA

Further genes annotated to more specific terms (1):
SIW14
